# GOBP_PEPTIDE_TRANSPORT

Organism: Mus musculus
Source: MSigDB 2026.2.Mm, GO biological process

peptide transport

Members (374):
Aacs, Abat, Abca1, Abca12, Abcb10, Abcb9, Abcc1, Abcc2, Abcc4, Abcc5, Abcc8, Abcg1, Abcg2, Acsl4, Acvr1c, Acvr2b, Adcy5, Adcy8, Adcyap1, Adora1, Adra2a, Afg3l2, Agt, Aimp1, Aldoa,
Alox5, Anxa1, Anxa5, Apln, Aqp1, Arhgef7, Arrb1, Atg7, Bad, Baiap3, Bglap2, Birc5, Blk, Bmal1, Brsk2, C1qtnf12, C2cd2l, Cacna1c, Cacna1d, Cacna1e, Cacna2d1, Cacng4, Camk2n1, Camp, Capn10,
Car2, Cartpt, Cask, Casr, Ccdc186, Cckar, Cckbr, Ccl5, Ccn3, Cd38, Cd74, Cdh17, Cdk16, Cela2a, Cga, Chd7, Chga, Clcf1, Clock, Cnr1, Cpe, Cplx1, Cplx3, Cpt1a, Crh,
Crhbp, Crhr1, Crhr2, Cwh43, Cyb5r4, Dgat1, Dio2, Disp1, Doc2b, Drd2, Dynll1, Ecrg4, Edn1, Edn3, Efna5, Egfr, Eipr1, Ensa, Eny2, Epha5, Exoc3l, Fam3a, Fam3b, Fam3d, Ffar1,
Ffar2, Ffar3, Ffar4, Fga, Fgb, Fgg, Fkbp1b, Foxa2, Foxo1, Fshb, Fshr, Fto, G6pc2, Gabbr1, Gcg, Gck, Ghrh, Ghrhr, Ghrl, Ghsr, Gip, Gipr, Gja1, Glp1r, Glrx,
Glud1, Glul, Gm28040, Gnao1, Gnas, Gnaz, Gper1, Gpld1, Gpr119, Gpr27, Gpr39, Gpr68, Gprc6a, Grp, Hadh, Hcfc1, Hdac1, Hfe, Hif1a, Hmga1, Hmga2, Hmgcr, Hmgn3, Hnf1a, Hnf1b,
Hnf4a, Htr2c, Htt, Ifng, Il10, Il10ra, Il1b, Il1rn, Il6, Ildr1, Ildr2, Inhbb, Irs1, Irs2, Isl1, Itsn1, Jagn1, Jak2, Kalrn, Kcnb1, Kcnj11, Kcnj6, Kcnk16, Kcnq1, Kif5b,
Klf7, Lep, Lepr, Lif, Lrp1, Lrp5, Lrrc8a, Madd, Mafa, Map4k4, Mc4r, Mcu, Mfsd1, Mgst1, Midn, Mir130a, Mir200a, Mir410, Mlxipl, Mmp7, Mpc2, Mrgpre, Mtnr1a, Mtnr1b, Mup1,
Mup11, Mup2, Mup3, Mup4, Mup5, Myh9, Myo5a, Myrip, Myt1, Nadk, Ncoa6, Ndufaf2, Neurod1, Nherf1, Nkx6-1, Nlgn2, Nmu, Nmur1, Nnat, Nos1, Nos2, Npff, Npy2r, Nr0b2, Nr1d1,
Nr1h4, Nrxn1, Nucb2, Oga, Osbp, Oxct1, Park7, Pask, Pax8, Pck2, Pclo, Pde1c, Pde3b, Pde4c, Pde8b, Pdx1, Per2, Pex5l, Pfkfb1, Pfkfb2, Pfkl, Pfkm, Pick1, Pim3, Piwil4,
Pla2g6, Ppard, Pparg, Ppp3ca, Ppp3cb, Prkaca, Prkce, Prkd1, Prkn, Psmd9, Ptger3, Ptger4, Ptpmt1, Ptpn11, Ptprn, Ptprn2, Pyy, Rab11b, Rab11fip2, Rab11fip5, Rab1a, Rab3a, Rab8b, Rac1, Raf1,
Rapgef4, Rasl10b, Rbm4, Rbp4, Rest, Rfx3, Rfx6, Rims2, Rph3al, Rptor, S100a8, S100a9, Sct, Selenot, Serp1, Sidt2, Sirt1, Sirt3, Sirt4, Sirt6, Slc13a3, Slc15a1, Slc15a2, Slc15a3, Slc15a4,
Slc16a1, Slc16a10, Slc16a2, Slc18a2, Slc22a8, Slc25a12, Slc25a22, Slc25a39, Slc25a40, Slc26a6, Slc2a2, Slc30a8, Slc7a11, Slc8b1, Slc9b2, Slco1b2, Slco3a1, Smad2, Smpd3, Snap25, Snapin, Snord32a, Snord33, Snord34, Snord35a,
Snx19, Sox4, Srebf1, Sri, Srrm3, Sstr5, Stx1a, Stx4a, Stxbp3, Stxbp4, Stxbp5l, Sybu, Syt13, Syt4, Syt7, Syt9, Sytl4, Tacr2, Tap1, Tap2, Tardbp, Tbc1d1, Tcf7l2, Tcirg1, Tfap2b,
Tfr2, Tgs1, Tiam1, Tm7sf3, Tnf, Tnfsf11, Trh, Trpa1, Trpm2, Trpm4, Trpm5, Trpv1, Trpv4, Tunar, Ube2q1, Ucn, Ucn3, Ucp2, Uqcc2, Uts2, Vgf, Vip, Vsnl1, Zbed6

Exact source: GO:0015833
